Transcription factor: JAZF1 (JAZF zinc finger 1)
Species: Homo sapiens
Database: ChEA3 tissue library, muscle
Content: genes co-expressed with the factor in samples of this tissue

Co-expressed genes (300):
FBXL7, PRKACB, DKK3, RTL8B, ARMCX3, DSTN, MYL9, NPTN, CDC14B, CHRM2, RTL5, A4GALT, CBX6, ST3GAL4, TGFB1I1, APLP2, NRSN2, ROR2, EEIG1, DCLK2, CACNA1C, SIRPA, MGAT5, SH3BGRL, UBE2H,
PERP, FGFR1, GNA12, EHBP1, DENND5A, ARHGAP1, PPP1R12C, SPMAP2L, DAP, TRIOBP, HGSNAT, STK39, SGCE, PIK3R2, BCL2L2, TP53I11, CD81, CACNB3, HEPH, HPS1, GOLGA8VP, PKIG, CLIP3, SGMS1, ILK,
THSD4, ADH5, ARHGEF10, EHD3, FBXO7, FHL2, DLC1, RBPMS, SHROOM3, FGD1, SPPL3, LPIN2, PGRMC2, SEPTIN8, ARHGEF17, NID1, SLCO3A1, GPR137B, TUB, FARP1, TUSC3, ABR, WEE1, MTCL1, KANK2,
ATP2B4, PLXNB1, SEPTIN10, NRBP2, PTMS, SPMIP4, MATN2, ARL15, ZFYVE21, MBOAT2, NDN, RTL8C, AEBP1, SLC35D2, CYB5R3, FZD2, PTPN21, C14orf132, PITPNA, EPB41L1, GRN, PRCP, LEPROT, TSPAN9, RP5-878I13.2,
RTN3, MAN2B1, TNNI3K, GLIS2, NCS1, MBTPS1, MAP6, NFATC4, TANC1, FRMD5, PRSS12, GOLPH3, FBXO17, TUBG2, TIMP2, TWSG1, TRERF1, RECK, LRRC49, FBLIM1, NFE2L2, PCGF2, EFEMP2, SYNGAP1, SIX5,
ARMCX2, ERMAP, TMEM35A, CDK14, PTPRA, SEPTIN2, SSH3, GTF2IP4, GRK5, MAP9, SEPTIN7, STARD4, KCNJ5-AS1, AKAP12, GJC1, PALM, LDOC1, SOX12, SLC27A6, CTNNA1, NIPAL2, FAM107B, B3GNT8, CRTC3, ARMCX6,
PIANP, MAPK7, MRGPRF, CHST14, MAN1C1, EHD4, NDFIP1, MARVELD1, ITM2B, C5orf24, LMO4, PRMT2, ZYX, MYADM, MEIS3, TM9SF4, NUMBL, MXRA7, TBC1D2B, WFS1, TMEM248, SH3D19, MGAT4B, LBH, ZFP36L2,
SPG21, PRNP, STON1, ABHD12, ZC4H2, CNN1, PRXL2B, DOK6, IRAG1, CDK20, PPP1R21, LRRC10, WLS, FAM13B, SMIM10L2B, WWC3, TES, PARVA, NHSL1, SPIN1, CELF2, ARSB, MDGA1, MFGE8, GOLGA7,
PDGFD, TMEM198, ARF3, ROR1, NLGN2, CTC-281F24.5, TMEM127, LDB1, C9orf50, HRH2, MTCH1, TSNAXIP1, TEAD3, FGF12, MAPRE1, KIAA0753, ASIC1, SEMA5A, RUSF1, DLG3, RGL1, WIPF1, IL17RD, SAMTOR, LRCH1,
SLIT3, GDF11, SEPTIN5, SFRP1, CLSTN1, NAV1, PAM, PLXNB2, AP3S1, TPP1, LRRC37A17P, NAP1L3, CDIPT, LIN7A, LSAMP, PLEKHG2, ADGRL1, SLC67A1-AS, SNX18, CPLANE2, SAP30, ADCY6, GPSM1, ABHD4, RBMS1,
DPY19L4, FSTL1, TM6SF2, RAB27A, TMEM47, TTC8, TRPC1, MTUS2, AIDA, MFAP4, TCF7L2, TMEM51, SEC63, CD164, CPE, CARHSP1, MASP1, ZFTA, TMEM98, BBS1, PCOLCE, LRP10, SORBS2, TRAM1, SGSH,
PHF13, RP11-622C24.1, CAVIN1, TLCD5, FERMT2, MAP4K5, ADGRA2, F2R, REEP3, MYO1D, TNRC18, PDCD6IP, CTIF, F2RL2, SRC, ARHGAP23, ABL1, STK36, VCL, KIF3B, SYDE1, CCDC102A, PRDM11, KCTD10, TRAF7
